uroporphyrinogen III biosynthetic process
Rattus norvegicus, Gene Ontology annotations

The chemical reactions and pathways resulting in the formation of uroporphyrinogen III.

Identifier: GO:0006780
Synonyms: uroporphyrinogen III anabolism; uroporphyrinogen III biosynthesis; uroporphyrinogen III formation; uroporphyrinogen III synthesis
Parent terms: is a porphyrin-containing compound biosynthetic process; is a carboxylic acid biosynthetic process; is a uroporphyrinogen III metabolic process
Aspect: biological process
Evidence codes: IBA biological aspect of ancestor; IDA direct assay; IEA electronic annotation; ISO sequence orthology

Genes annotated directly (1):
- Uros (uroporphyrinogen III synthase): involved in, IDA PMID:17763925; IBA; IEA; ISO
